Disease: 3MC syndrome 3
Species: Homo sapiens
Database: GenCC gene-disease validity submissions
Identifier: MONDO:0009554

Genes (1):
- COLEC10 (collectin subfamily member 10): strong (autosomal recessive, G2P) PMID:28301481 PMID:35943032
